# brain cortex cell line

Organism: Homo sapiens
Source: TISSUES (Jensen lab), knowledge channel; confidence from 1 to 5
Aspect: BrendaTissueOBO

Genes annotated directly: confidence 4, UniProtKB-RC (211):
VDAC1, HNRNPH2, SCRN1, SRSF1, FABP7, HSPA5, TUBA1C, SHTN1, ERC1, PAFAH1B3, TPI1, TUBB2A, PDXP, PGLS, GRIPAP1, LMNB2, DPYSL2, DYNLRB1, CFL1, ACAT1, NEFM, CNN3, FSCN1, MAP1B, PDIA3,
PRDX6, LDHB, HSPH1, SEPHS1, HBG2, IDH1, TUBB3, PSMB7, ACO2, PRDX2, AK1, GRB2, UBA52, UCHL1, ATIC, PSMC2, CALR, ARF1, GNB1, PRDX4, EEA1, ITPA, EIF5A, SRI, OXCT1,
RPLP0, PSMA6, GSTP1, DCTN2, ECHS1, ALDOA, HNRNPL, HNRNPK, ACAT2, PPIA, A8K854_HUMAN, RHOB, FUS, TPM4, ATP5PD, TUBB2B, HSPD1, EGFLAM, HNRNPA2B1, TUBA1B, UBB, TMOD2, GALK1, TAGLN3, RUVBL1,
PHGDH, CAPG, FAM50A, APOA1, UBQLN1, PCNA, INA, UQCRC1, ERH, PEA15, PHB1, SGTA, VDAC2, TTR, HNRNPH3, ATP5F1A, PPIB, IRGQ, HSPA8, NACA2, SOD1, PGK1, NME1, GLRX3, EEF1B2,
LGALS1, TF, HNRNPC, TPT1, STMN2, UBC, TUBA1A, STMN1, RBM4B, CCT2, COL6A1, PTMS, FUBP3, CKB, CALM3, NACA, TXN, HBG1, SEPTIN11, HNRNPA3, YWHAZ, NDUFS1, DBN1, HNRNPA1, KHSRP,
HNRNPDL, ENO2, ARHGDIA, CNRIP1, GFAP, FABP5, BLVRB, CDC42, SFPQ, CBX5, PRDX1, EZR, PPP3R1, PGAM1, FGB, MAPT, ENO1, FABP3, PARK7, SPTAN1, ST13, CALM2, UBE2N, CALM1, STIP1,
VIM, ECH1, VCP, ARPC5L, ATF1, DPYSL3, CRYM, CHMP4B, RPSA, HSP90AA1, ATP5F1B, SNCB, TTN, P4HB, RPS27A, PCMT1, CAPZA2, CBX1, DDAH1, GSS, KRT1, FUBP1, HSPA9, PFN2, VCL,
GAPDH, IMMT, PCBP1, HEBP2, CRMP1, LMNB1, PA2G4, ALB, YWHAG, IDH3A, NSFL1C, PEBP1, HYOU1, DPYSL5, ACTB, SEC13, PRDX3, CCT5, HNRNPH1, RABEP1, COL1A1, HSPA4, GLOD4, NDRG1, HDHD2,
SEPTIN5, PPA1, SNCA, NONO, PCBP2, SRR, EFHD2, PSMA1, UBXN1, PSMC3, ETFA

Identifier: BTO:0002515
Parent terms: is a brain cell line
